# MOZ/MORF histone acetyltransferase complex

Organism: Gallus gallus
Source: Gene Ontology annotations
Aspect: cellular component
Evidence codes: IBA biological aspect of ancestor; IEA electronic annotation; ISS sequence or structural similarity

A histone acetyltransferase complex that has histone H3 acetyltransferase and coactivator activities. Subunits of the human complex include MYST3/MOZ, MYST4/MORF, ING5, EAF6 and one of BRPF1, BRD1/BRPF2 and BRPF3.

Genes annotated directly (2):
- BRPF3 (bromodomain and PHD finger containing 3): part of, IEA
- MEAF6 (MYST/Esa1-associated factor 6): part of, ISS

Genes annotated directly: part of, IBA; IEA (4):
- BRD1 (bromodomain containing 1)
- BRPF1 (bromodomain and PHD finger containing 1)
- KAT6A (lysine acetyltransferase 6A)
- KAT6B (lysine acetyltransferase 6B)

Identifier: GO:0070776
Parent terms: is a H3 histone acetyltransferase complex
